# PDC1

Organism: Saccharomyces cerevisiae
Source: YeastEnrichr library PPI Hubs BioGRID 2018
Set type: interaction partners of the named gene

Genes (87):
- AIM4 (Aim4p)
- ATP1 (F1F0 ATP synthase subunit alpha)
- BCY1 (cAMP-dependent protein kinase regulatory subunit BCY1)
- BFR1 (Bfr1p)
- BRE5 (Bre5p)
- BUL2 (ubiquitin-ubiquitin ligase BUL2)
- CCP1 (cytochrome-c peroxidase)
- CDC28 (cyclin-dependent serine/threonine-protein kinase CDC28)
- CMR1 (Cmr1p)
- CSC1 (Csc1p)
- CSE4 (centromeric DNA-binding histone H3-like protein CSE4)
- DHH1 (DExD/H-box ATP-dependent RNA helicase DHH1)
- DMC1 (recombinase DMC1)
- DSN1 (MIND complex subunit DSN1)
- ECM29 (Ecm29p)
- ESC1 (Esc1p)
- FAR11 (Far11p)
- FIP1 (cleavage polyadenylation factor subunit FIP1)
- GCD1 (translation initiation factor eIF2B subunit gamma)
- GID7 (glucose-induced degradation complex subunit GID7)
- GLC7 (type 1 serine/threonine-protein phosphatase catalytic subunit GLC7)
- HFI1 (Hfi1p)
- HIS4 (trifunctional histidinol dehydrogenase/phosphoribosyl-AMP cyclohydrolase/phosphoribosyl-ATP diphosphatase)
- HSP82 (Hsp90 family chaperone HSP82)
- IXR1 (DNA-binding transcription repressor IXR1)
- KNS1 (serine/threonine protein kinase KNS1)
- LSM1 (Lsm1p)
- LTE1 (mitotic regulator LTE1)
- MAD2 (spindle checkpoint protein MAD2)
- MCM2 (MCM DNA helicase complex subunit MCM2)
- MCM3 (MCM DNA helicase complex subunit MCM3)
- MCM4 (MCM DNA helicase complex subunit MCM4)
- MCM5 (MCM DNA helicase complex subunit MCM5)
- MCM6 (MCM DNA helicase complex subunit MCM6)
- MCM7 (DNA replication licensing factor MCM7)
- MLP1 (Mlp1p)
- MLP2 (Mlp2p)
- MMM1 (ERMES complex subunit MMM1)
- MOT1 (DNA-binding ATPase)
- NAB2 (mRNA-binding protein NAB2)
- NAB3 (Nab3p)
- NFT1 (putative multidrug transporter NFT1)
- NOT3 (CCR4-NOT core subunit NOT3)
- NPL4 (nuclear protein localization protein 4)
- NUP192 (Nup192p)
- NYV1 (Nyv1p)
- PAT1 (deadenylation-dependent mRNA-decapping factor PAT1)
- PDC1 (indolepyruvate decarboxylase 1)
- PDC5 (indolepyruvate decarboxylase 5)
- PMP1 (proteolipid ATPase)
- PTM1 (Ptm1p)
- PUF3 (mRNA-binding protein PUF3)
- RAD16 (DNA repair protein RAD16)
- RLP7 (Rlp7p)
- RPF2 (rRNA-binding ribosome biosynthesis protein RPF2)
- RPN1 (proteasome regulatory particle base subunit RPN1)
- RPN10 (proteasome regulatory particle base subunit RPN10)
- RPN11 (proteasome regulatory particle lid subunit RPN11)
- RPT5 (proteasome regulatory particle base subunit RPT5)
- RVB1 (RuvB family ATP-dependent DNA helicase pontin)
- RVB2 (RuvB family ATP-dependent DNA helicase reptin)
- SAM50 (SAM complex subunit SAM50)
- SAN1 (ubiquitin-protein ligase SAN1)
- SAW1 (DNA-binding protein SAW1)
- SBP1 (Sbp1p)
- SCP160 (Scp160p)
- SEC15 (Rab GTPase-binding exocyst subunit SEC15)
- SEC2 (guanine nucleotide exchange factor SEC2)
- SMT3 (SUMO family protein SMT3)
- SNF1 (AMP-activated serine/threonine-protein kinase catalytic subunit SNF1)
- SPO12 (Spo12p)
- TAT1 (amino acid transporter TAT1)
- TCB3 (Tcb3p)
- TMA108 (Tma108p)
- TMA46 (translation machinery-associated protein TMA46)
- TOM1 (E3 ubiquitin-protein ligase TOM1)
- TPK3 (cAMP-dependent protein kinase catalytic subunit TPK3)
- UBC
- UBP3 (mRNA-binding ubiquitin-specific protease UBP3)
- URN1 (Urn1p)
- VID24 (glucose-induced degradation complex subunit VID24)
- VID30 (glucose-induced degradation complex subunit VID30)
- VPH1 (H(+)-transporting V0 sector ATPase subunit a)
- VTC3 (vacuolar transporter chaperone)
- YCF1 (ATP-binding cassette glutathione S-conjugate transporter YCF1)
- YKR104W (uncharacterized protein)
- YMD8 (Ymd8p)
